PMC3224437__F4
Homo sapiens, Harmonizome dataset PFOCR Pathway Figure Associations 2023

Fatty acid biosynthesis model and pathway distance calculation method (Pathway Figure Optical Character Recognition, )

Study: PMC3224437
Link: https://pfocr.wikipathways.org/figures/PMC3224437__F4.html
Set type: pathway

Genes (7):
- ELOVL2 (ELOVL fatty acid elongase 2)
- ELOVL6 (ELOVL fatty acid elongase 6)
- FADS1 (fatty acid desaturase 1)
- FADS2 (fatty acid desaturase 2)
- FAS (Fas cell surface death receptor)
- PC (pyruvate carboxylase)
- SCD (stearoyl-CoA desaturase)
